Curated Gene Ontology annotations of one organism
Evidence codes: ISS sequence or structural similarity

mitochondrial inner membrane (cellular component, GO:0005743)
- MT-CYB (Cytochrome b): located in, ISS

Organism: Urocitellus armatus
